GO term: endocannabinoid signaling pathway
Species: Rattus norvegicus
Database: Gene Ontology annotations
Description: The series of molecular signals generated as a consequence of an endocannabinoid binding to a cell surface receptor. The pathway proceeds with the receptor transmitting the signal to a heterotrimeric G-protein complex and ends with regulation of a downstream cellular process, e.g. transcription. Endocannabinoids are small molecules derived from arachidonic acid, anandamide (arachidonoylethanolamide) and 2-arachidonoylglycerol.
Identifier: GO:0071926
Synonyms: endocannabinoid signalling pathway
Parent terms: is a cannabinoid signaling pathway
Aspect: biological process
Evidence codes: ISO sequence orthology; ISS sequence or structural similarity

Genes annotated directly (4):
- Alox15b (arachidonate 15-lipoxygenase, type B): involved in, ISS; ISO
- Dagla (diacylglycerol lipase, alpha): acts upstream of or within, ISS
- Fabp1 (fatty acid binding protein 1): acts upstream of or within, ISO
- Scp2 (sterol carrier protein 2): acts upstream of or within, ISO
